Organism: Danio rerio
Source: Gene Ontology annotations
Aspect: biological process
Evidence codes: IEA electronic annotation

Genes annotated directly (1):
- ttk (ttk protein kinase): involved in, IEA

Further genes annotated to more specific terms (65):
dlg1b, bub1ba, zwilch, ticrr, waca, tp53bp1, chek1, pdik1l, cdt1, hormad1, atr, e2f7, kntc1, znf207a, sycp1, atrip, mus81, mrnip, myo16, kank2, rad9b, rad9a, cdkn2d, cep63, tex14,
eif2ak4, haspin, bub1, gpr132b, ufl1, znf830, rhno1, ints3, timeless, nbn, aven, tp53, nabp1a, mdc1, nabp2, dlg1a, tipin, chmp4bb, znf207b, babam2, spdl1, chfr, mre11a, atm, chek2,
rad17, miip, topbp1, ccnd1, bub1bb, gpr132a, babam1, dtl, usp28, cdkn1ba, wee1, trip13, aurkb, abraxas1, fbxo5

GO term: negative regulation of cell cycle phase transition
Any process that stops, prevents or reduces the frequency, rate or extent of cell cycle phase transition.
Identifier: GO:1901988
Synonyms: down regulation of cell cycle phase transition; down regulation of cell cycle transition; down-regulation of cell cycle phase transition; down-regulation of cell cycle transition; downregulation of cell cycle phase transition; downregulation of cell cycle transition
Parent terms: is a negative regulation of cell cycle process; is a regulation of cell cycle phase transition
Regulates: negatively regulates cell cycle phase transition
Child terms with annotated genes: cell cycle checkpoint signaling (51); negative regulation of mitotic cell cycle phase transition (44); negative regulation of meiotic cell cycle phase transition (2); negative regulation of metaphase/anaphase transition of cell cycle (11); negative regulation of cell cycle G2/M phase transition (24); negative regulation of cell cycle G1/S phase transition (9)
